Organism: Homo sapiens
Source: Enrichr library GO Biological Process 2026
Set type: genes annotated to a Gene Ontology biological process
Resource: http://www.geneontology.org/

Genes (81):
- SLC39A7 (solute carrier family 39 member 7)
- CD79A (CD79a molecule)
- ZAP70 (zeta chain of T cell receptor associated protein kinase 70)
- FLT3LG (fms related receptor tyrosine kinase 3 ligand)
- BLNK (B cell linker)
- AQP8 (aquaporin 8)
- HHEX (hematopoietically expressed homeobox)
- ADGRG3 (adhesion G protein-coupled receptor G3)
- CD79B (CD79b molecule)
- SOX4 (SRY-box transcription factor 4)
- IL10 (interleukin 10)
- NFAM1 (NFAT activating protein with ITAM motif 1)
- NFE2L2 (NFE2 like bZIP transcription factor 2)
- PTPN2 (protein tyrosine phosphatase non-receptor type 2)
- DNAJB9 (DnaJ heat shock protein family (Hsp40) member B9)
- CEBPG (CCAAT enhancer binding protein gamma)
- PTPN22 (protein tyrosine phosphatase non-receptor type 22)
- GPS2 (G protein pathway suppressor 2)
- RELB (RELB proto-oncogene, NF-kB subunit)
- RABL3 (RAB, member of RAS oncogene family like 3)
- CD4 (CD4 molecule)
- PLCG2 (phospholipase C gamma 2)
- NFIL3 (nuclear factor, interleukin 3 regulated)
- HDAC4 (histone deacetylase 4)
- GPHRB (golgi pH regulator B)
- FLT3 (fms related receptor tyrosine kinase 3)
- PIK3R2 (phosphoinositide-3-kinase regulatory subunit 2)
- LEP (leptin)
- LEPR (leptin receptor)
- CR2 (complement C3d receptor 2)
- ITGB1 (integrin subunit beta 1)
- JAG2 (jagged canonical Notch ligand 2)
- AICDA (activation induced cytidine deaminase)
- HDAC9 (histone deacetylase 9)
- MS4A1 (membrane spanning 4-domains A1)
- LFNG (LFNG O-fucosylpeptide 3-beta-N-acetylglucosaminyltransferase)
- LMBR1L (limb development membrane protein 1 like)
- IL11 (interleukin 11)
- PBX1 (PBX homeobox 1)
- GATA3 (GATA binding protein 3)
- JAK3 (Janus kinase 3)
- PIK3CD (phosphatidylinositol-4,5-bisphosphate 3-kinase catalytic subunit delta)
- NHEJ1 (non-homologous end joining factor 1)
- KLF6 (KLF transcription factor 6)
- SLC25A5 (solute carrier family 25 member 5)
- CLCF1 (cardiotrophin like cytokine factor 1)
- PTPRC (protein tyrosine phosphatase receptor type C)
- IL11RA (interleukin 11 receptor subunit alpha)
- TCF3 (transcription factor 3)
- VCAM1 (vascular cell adhesion molecule 1)
- PIK3R3 (phosphoinositide-3-kinase regulatory subunit 3)
- RHOH (ras homolog family member H)
- KIT (KIT proto-oncogene, receptor tyrosine kinase)
- HDAC5 (histone deacetylase 5)
- CHD7 (chromodomain helicase DNA binding protein 7)
- IL6ST (interleukin 6 cytokine family signal transducer)
- DCAF1 (DDB1 and CUL4 associated factor 1)
- ZBTB7A (zinc finger and BTB domain containing 7A)
- FNIP1 (folliculin interacting protein 1)
- PAX5 (paired box 5)
- LY6D (lymphocyte antigen 6 family member D)
- LCK (LCK proto-oncogene, Src family tyrosine kinase)
- TOP2B (DNA topoisomerase II beta)
- IL2 (interleukin 2)
- RAG2 (recombination activating 2)
- PIK3R1 (phosphoinositide-3-kinase regulatory subunit 1)
- MSH2 (mutS homolog 2)
- RAG1 (recombination activating 1)
- DLL4 (delta like canonical Notch ligand 4)
- IKZF1 (IKAROS family zinc finger 1)
- IL4 (interleukin 4)
- TPD52 (tumor protein D52)
- KAT7 (lysine acetyltransferase 7)
- GPHRA (golgi pH regulator A)
- IL2RG (interleukin 2 receptor subunit gamma)
- ITGA4 (integrin subunit alpha 4)
- ADAM17 (ADAM metallopeptidase domain 17)
- LYL1 (LYL1 basic helix-loop-helix family member)
- AXL (AXL receptor tyrosine kinase)
- PTPRJ (protein tyrosine phosphatase receptor type J)
- TOX (thymocyte selection associated high mobility group box)

Gene list: Lymphocyte Differentiation (GO:0030098)
